RNA catabolic process
Arabidopsis thaliana, Gene Ontology annotations

The chemical reactions and pathways resulting in the breakdown of RNA, ribonucleic acid, one of the two main type of nucleic acid, consisting of a long, unbranched macromolecule formed from ribonucleotides joined in 3',5'-phosphodiester linkage.

Identifier: GO:0006401
Synonyms: RNA breakdown; RNA catabolism; RNA degradation
Parent terms: is a RNA metabolic process; is a nucleic acid catabolic process
Child terms with annotated genes: RNA fragment catabolic process (1); mitochondrial RNA catabolic process (8); mRNA catabolic process (102); miRNA catabolic process (8); rRNA catabolic process (9); snRNA catabolic process (3); sno(s)RNA catabolic process (3); tRNA decay (7); DNA replication, removal of RNA primer (1); polyadenylation-dependent RNA catabolic process (3); RNA surveillance (19); CUT catabolic process (4)
Aspect: biological process
Evidence codes: IBA biological aspect of ancestor; IDA direct assay; IEA electronic annotation; IMP mutant phenotype

Genes annotated directly (7):
- AtCaN2 (Ca(2+)-dependent nuclease family protein): acts upstream of or within, IDA PMID:22450164 | involved in, IBA
- MTR4 (RNA helicase, ATP-dependent, SK12/DOB1 protein): involved in, IEA; IBA
- SAL1 (SAL1 phosphatase-like protein): acts upstream of or within, IMP PMID:17993620
- HEN2 (RNA helicase, ATP-dependent, SK12/DOB1 protein): involved in, IEA; IBA
- AT1G47370 (Toll-Interleukin-Resistance (TIR) domain family protein): involved in, IMP PMID:35597242
- AT4G04880 (adenosine/AMP deaminase family protein): acts upstream of or within, IMP PMID:29884623
- RIF10 (polyribonucleotide nucleotidyltransferase): involved in, IMP PMID:12486011; IEA

Genes annotated directly: involved in, IBA (10):
CAN DBR1 RNS1 AT1G24090 AT1G14220 AT1G14210 AT4G20325 RNS3 RNS2 AT3G01410

Genes annotated directly: involved in, IEA (5):
- AT2G39440 (ribonuclease H2 subunit C-like protein)
- AT3G46960 (RNA helicase, ATP-dependent, SK12/DOB1 protein)
- AT1G76630 (Tetratricopeptide repeat (TPR)-like superfamily protein)
- AT5G14580 (polyribonucleotide nucleotidyltransferase)
- AT1G60080 (3'-5'-exoribonuclease family protein)

Further genes annotated to more specific terms (110):
EMB2816, AT1G48980, AT1G06450, RBP-DR1, AT3G58580, CBP20, AT5G12980, AT2G39260, AT1G77680, AT2G17970, emb1644, AT2G32415, AT2G02410, DCP1, RRP4, PEL1, ECT1, LSM1A, AT4G30900, AT5G11350, RRP41, AT1G74870, AT5G10960, AT1G02270, AT3G18500,
CAF1b, UPF3, AT1G54440, AT3G46210, HESO1, AT3G20390, AT2G45620, SDN1, AT5G02050, AT1G79090, AT3G45630, Tudor2, AT1G15870, AT1G61470, DCP2, AT4G02715, XRN4, LSM2, AT2G32070, AT2G07110, XRN3, AT1G73875, DCP5-L, AT4G17620, AT5G35910,
AT5G37160, AT3G22270, AT4G36090, RRP45a, AT1G14710, AT4G02940, AT5G05990, MEE44, PAB5, AT1G15920, LSM6A, AT1G27890, AT5G60170, ABH1, AT3G20800, SAD1, LSM6B, VIP2, SMG7, AT4G14990, AT2G46190, AT1G27820, AT3G44240, SIEL, AT3G58560,
AT2G48080, VCS, LBA1, Tudor1, EMB1895, VCR, AT1G56310, AT3G58390, AT1G02080, AT1G07705, ELF9, AT1G03457, AT5G62910, DCP5, LSM3A, CER7, AT1G31500, AT1G80780, AT5G53770, AT2G32550, RRP41L, XRN2, AT5G26680, LSM1B, MAGO,
AT1G28260, AT3G45760, CAF1a, AT2G39795, AT2G39790, EMB2730, AT1G31530, LSM3B, EMB2763, LARP1a
